# hair root sheath

Organism: Mus musculus
Source: Alliance of Genome Resources curated wild-type expression
Aspect: anatomical structure

Genes expressed here (21):
- Cracd (capping protein inhibiting regulator of actin): (TS27, RNA in situ) PMID:31234534
- Gjb2 (gap junction protein, beta 2): (TS24, immunohistochemistry) PMID:9415427
- Gja1 (gap junction protein, alpha 1): (TS24, immunohistochemistry) PMID:7771689; (TS24, immunohistochemistry) PMID:9415427; 1 more
- Nkx3-1 (NK3 homeobox 1): (TS27, RNA in situ) PMID:10415359
- Zeb1 (zinc finger E-box binding homeobox 1): (TS24, RNA in situ) PMID:22350174
- Trps1 (transcriptional repressor GATA binding 1): (TS28, immunohistochemistry) PMID:18054290
- Trp53 (transformation related protein 53): (TS24, RNA in situ) PMID:1821855
- Sp6 (trans-acting transcription factor 6): (TS26, RNA in situ) PMID:14551215
- Sdc1 (syndecan 1): (TS26, immunohistochemistry) PMID:19427408
- Lamc2 (laminin, gamma 2): (TS24, RNA in situ) PMID:8081888
- Ncam1 (neural cell adhesion molecule 1): (TS26, immunohistochemistry) PMID:9226036; (TS25, immunohistochemistry) PMID:9226036; 1 more
- Prdm1 (PR domain containing 1, with ZNF domain): (TS25, immunohistochemistry) PMID:12204275
- Sox13 (SRY (sex determining region Y)-box 13): (TS28, knock-in reporter) PMID:30638933; (TS27, knock-in reporter) PMID:30638933
- Capn2 (calpain 2): (TS26, immunohistochemistry) PMID:19683220
- Zeb2 (zinc finger E-box binding homeobox 2): (TS24, RNA in situ) PMID:22350174
- Sdcbp (syndecan binding protein): (TS24, immunohistochemistry) PMID:23180153
- Dipk2a (divergent protein kinase domain 2A): (TS28, RNA in situ) PMID:18651652
- Scube3 (signal peptide, CUB domain, EGF-like 3): (TS25, RNA in situ) PMID:17258941; (TS24, RNA in situ) PMID:17258941
- Twist2 (twist basic helix-loop-helix transcription factor 2): (TS25, RNA in situ) PMID:7589808
- Fgf13 (fibroblast growth factor 13): (TS24, immunohistochemistry) PMID:23603273
- Gata3 (GATA binding protein 3): (TS25, RNA in situ) PMID:12923059

Further genes annotated to more specific terms (94):
Adamts17 Aldh1a3 Anxa8 Barx2 Bcl2l11 Bmp2 Bnc1 Bnc2 Cd34 Cdh1 Cdh3 Cdsn Crabp2 Ctnnb1 Cyp2b19 Egfr Elf5 Epgn Ezh2 Fabp5 Foxn1 Fras1 Frem1 Frem2 Frem3
Fzd1 Fzd10 Fzd5 Fzd6 Gja5 Gjb3 Gjc1 Gsdma3 Gtf2ird1 Hmgn1 Hmgn2 Hoxa4 Hoxb4 Hoxd11 Hoxd13 Hoxd9 Hr Krt14 Krt15 Krt17 Krt20 Krt31 Krt33b Krt6 Krt71
Krt75 Krt8 Lamc1 Lef1 Lgr5 Lmo4 Loricrin Lypd3 Maged1 Mc1r Megf9 Mki67 Msi1 Msi2 Mtf2 Myc Ngfr Nhlh1 Nsdhl Nusap1 Pax6 Pcdh1 Pias4 Pof1b Ptgs2
Rrp15 Smad2 Smad3 Snai2 Tcf7l1 Tchh Trp63 Tsku Vip Wls Wnk1 Wnt10a Wnt10b Wnt11 Wnt3a Wnt4 Wnt5a Zfp157 Zswim6

Identifier: EMAPA:18772
Parent terms: part of hair bulb
Child terms with annotated genes: hair inner root sheath (45); hair outer root sheath (70); hair root sheath matrix (25)
